Brain expression cluster 51: Neurons - Mixed function
Homo sapiens, Human Protein Atlas

Genes (530):
SEMA5B, TMEM271, CACNG8, CELF5, FOXD4L6, SOWAHA, ENSG00000241489, PIANP, TPBGL, GBP7, GABRB3, KLF16, FBXW12, LRRC73, SLC22A1, SYNGAP1, FBXO34, VPS26B, NKD2, KLHL2, C1orf216, TMEM121B, CACNB1, TNR, MSL1,
RASL10A, SLC30A3, OR52W1, EFNA3, NDFIP2, BCL2L14, MAZ, MOXD1, TTC9B, RGS12, SRF, TMEM233, PPP3R1, PTPRO, GOT1L1, ROGDI, THTPA, KBTBD11, STK25, TRPA1, PDE4C, TSPAN17, C1orf159, GRIA2, HTR3A,
BAIAP2, BPIFB1, PTER, NOS1AP, PSD, M1AP, ZMIZ2, CTXN1, CNR1, TOLLIP, CAP2, BEGAIN, FAM171B, IDS, CCDC106, PIK3R2, FARP1, AGAP2, LEFTY1, GPRIN1, DCAF11, MAPK3, AFAP1, NACC1, NRN1,
NECAB2, MLLT3, ZNF705A, RIMS4, CBARP, PRRT1, PPP6R1, THSD1, SLC25A22, ZNF667, IQCJ, ST6GALNAC5, ARL16, SLC12A3, BAP1, HS6ST3, SYT15B, HBQ1, PCDH8, ICAM5, SYNPO, PTPRE, GDF2, DUSP19, LRP3,
MINK1, FRMD4A, MAP2K1, TBC1D13, IQSEC2, LRRC2, PPP1R37, APLF, GABRA5, LHX2, PAK6, CAMK2B, UBE2E3, RTN4RL2, ASTN1, CLPSL1, ARNT2, GDA, ST6GALNAC6, ABR, DLG3, PPP1R26, CCN3, ATF7IP2, DVL1,
BRINP1, SEMA6B, CDK5R1, E2F3, GABRB1, RNF228, PNCK, B4GALT2, SMIM36, DAGLB, ERI3, LOC128031836, SPATA2L, ST3GAL1, FEZF2, DNAL4, C12orf42, DBN1, WDR46, SPATA31F3, BTBD9, SSTR4, DLL3, JPH4, LINGO1,
OPHN1, AGRN, FAM78A, WNT10B, ADAMTS8, SHANK3, TRDJ1, DLEU7, IL1RAP, AHRR, KCNAB2, LYRM9, CLEC19A, PDXP, KCNH3, BCL11A, SEPTIN5, DAGLA, LANCL2, CPLX2, AK5, CCDC3, IRAG2, NPHP4, CA7,
FKBP1B, ITGA9, CPNE6, TMEM244, WDR17, BSN, MRTFB, BTBD6, ATXN7L2, ACTR3B, NCS1, PCNX2, LOC122526780, PGA5, EPHA5, NSMF, B3GAT1, LRRC75A, TCF20, TLE1, SGSM2, SEPTIN3, CARM1, FBXO41, PRRC2A,
VPS37B, TSLIG3C, GJB4, CLSTN2, ANKRD33B, MYBPHL, HTR4, ENC1, TMSB10, P2RY6, XYLT1, DMWD, CHMP1A, MAPK11, GRIK4, CACNB3, CCN4, GJB5, DOCK4, ARHGEF25, CELSR2, RAB26, GIT1, ATP2B4, SLIT1,
SYT17, RMI2, GALNT17, SOBP, RAPGEFL1, GRB2, SEMA4A, CBX6, PCDH1, NOVA2, ZNF695, TACR2, DPYSL4, CDH9, ENSG00000272822, SLC39A10, PITPNM3, ULBP2, SPATC1L, PLK2, HPCA, PTK2B, CAMK1D, CCIN, MNT,
COG1, BHMT, CHSY3, ADGRV1, YBX2, STAB2, ENSG00000259132, POSTN, TEX15, TRIM71, TAF6, KCNQ2, GARIN1B, SERTM1, LAD1, CSPG5, OTOL1, CHRM1, BCAN, RETN, ETV5, SMPD3, OR2B8, CDC42BPB, PDE2A,
LARGE1, RUNDC3A, SLC60A1, PPP2R5C, MEIS3, CCN5, KCNMB2, PRDM15, MSC, NEUROD6, HSD11B1L, LMTK3, MED16, ELK1, MED24, ADGRB2, BBLN, EFNB2, PLXNA1, MAP3K10, MAST3, IFNL1, SH3RF3, BRSK1, TMPRSS13,
MYBBP1A, NLGN3, TMEM276-ZFTRAF1, UNC13A, IGKV3OR2-268, ARL15, SPEG, TESC, PLPPR3, PRDM8, CELF3, C1orf52, CSGALNACT1, TSPOAP1, FKBPL, MEPE, KCNK4, PCDHGC5, GP1BB, RIC8A, CLSPN, TBC1D26, KCNN1, UCMA, YJEFN3,
KIFC2, EMID1, TENM2, CRACDL, WASF1, GRIN2B, RAB15, C1QL3, ARHGAP33, PALM, ADGRL1, RTN4RL1, FBXL18, CREG2, CGREF1, MRTFA, PLEKHA2, SHISA7, MZT2B, GUK1, PTGIR, TIPE1, OR1L8, RNF24, EPN1,
PGAP3, AJAP1, EXTL1, ENSG00000258674, GRIA3, NBL1, EIF4E3, LYZL4, SMARCD3, DDX20, DLG4, GRB14, FSHB, GPR78, GRK3, DEAF1, PFN2, BAHD1, PTPRN2, ELOVL3, C6orf132, RNF212B, RTL10, ELFN2, DTNB,
PPL, ADCY2, SNX32, AGFG2, KSR2, KREMEN2, PORCN, TFAP2C, PRKCG, SHANK1, NETO1, ARF3, ENSG00000289747, DUSP8, LMO3, PRICKLE2, MMD, STRN4, NUP93, GGTA1, KLHL34, MYL6B, IL12RB2, GLP2R, GNAQ,
RNF113B, LIMD2, RASGEF1A, CORO1A, PLXNA4, ENTREP2, NT5DC3, CX3CL1, POU3F1, UPP2, COL24A1, GPR27, DCC, PRKCE, MARCHF4, NEURL1, CAMK1, FOXG1, SLC35D4, SCN3B, GNPTAB, INKA2, KIF21B, TATDN2, CRIP2,
WASL, CACNA1E, PPP3CA, CARMIL2, SLC8A2, DACT3, CELF2, GFOD1, GNAZ, SLC17A7, MTA3, REXO1, SPRN, IZUMO2, DGKZ, PHYHIP, PSD4, NKAIN3, AP1M2, HRH1, PGBD5, VILL, PPFIA2, AMY2A, MED27,
VSTM2L, NKAIN4, FOXD4L3, CNRIP1, PCYT1B, TEKT5, WNT7B, TTBK1, PPP1R9B, TMEM160, DMD, LOC128031833, DDN, REEP6, GRAMD4, SLC35E2B, GABRA2, NELL2, TRDJ3, ABRACL, BARX1, WIZ, DUSP9, NICN1, GPR162,
B3GALT1, TENM3, ZC3H12B, PLPPR4, NUMBL, DENND1A, THY1, EHD3, ZNF831, PRKCD, CASQ1, TTC28, SLC26A4, BCL11B, CCNY, MMP17, WIPF3, CCDC85B, HAPSTR2, CNIH3, SLC15A5, FAM171A2, WDR13, NPTX1, NTRK3,
FBLN2, AGAP3, SEMA4F, JPH3, ARHGEF4, SLC25A23, EGR3, CACNG3, MYO16, KCNG3, VXN, SNN, HPCAL4, CLPS, B4GALNT3, TOMM34, CCND2, PCSK5, NTNG2, SYT5, ERICH3, FER1L6, CHERP, PRRC2B, PDZD4,
ZNF512B, CDHR2, CAMK2A, IRS2, NAGPA
